# organic anion transmembrane transporter activity (GO:0008514)

Organism: Caenorhabditis elegans
Source: WormEnrichr library Coexpression Predicted GO Molecular Function 2018
Set type: genes predicted for the term from their co-expression with genes already linked to it

Genes (87):
kcc-1 haf-4 cpna-1 tdo-2 inx-16 lin-18 saeg-1 vha-6 pcp-3 nhx-9 nep-2 nhx-4 trak-1 fshr-1 tpa-1 prk-1 kcc-2 mct-4 unc-36 bli-3 alh-3 itr-1 haf-9 F54D1.6 pcp-1
dhcr-24 tat-2 gcp-2.1 pgp-10 pde-6 twk-8 F21D12.3 ipgm-1 tax-6 K02F3.2 ace-2 fut-8 tps-1 unc-49 pept-3 Y32F6A.4 C04E12.4 zipt-2.1 pgp-11 best-14 sma-10 nkb-3 cyp-33C7 fard-1 hif-1
fut-1 slo-2 C14H10.3 F56F10.1 nhl-1 AC3.5 dapk-1 Y47G6A.5 cpz-2 bar-1 jun-1 gon-1 B0303.11 dlk-1 camt-1 vha-5 kin-29 cest-26 soc-2 klp-4 pgp-3 hmit-1.3 fbxl-1 pde-4 ZC190.4
R07E3.1 unc-14 C26B9.5 tps-2 mrp-1 got-1.2 nhx-8 mgl-2 unc-82 glt-1 egl-15 plc-1
